Organism: Drosophila melanogaster
Source: Alliance of Genome Resources curated wild-type expression

Genes expressed here (3):
- bon (bonus): (third instar larval stage, in situ reporter)
- ko (knockout): (embryonic stage 17, RNA in situ) PMID:9311990; (embryonic stage 15, RNA in situ) PMID:9311990; 1 more
- Wnt5 (Wnt oncogene analog 5): (embryonic stage 16, RNA in situ) PMID:22403643; (embryonic stage 16, immunohistochemistry) PMID:22403643

Further genes annotated to more specific terms (4):
ap Con drl htl

Structure: muscle cell of A1-7 lateral transverse muscle 3
Any muscle cell (FBbt:00005074) that is part of some A1-7 lateral transverse muscle 3 (FBbt:00058455).
Identifier: FBbt:00000629
Synonyms: A1-7 LT3 cell; A1-7 pet3 cell; muscle cell of A1-7 pleural external transverse 3
Parent terms: is a A1-7 lateral transverse muscle cell; is a muscle cell of lateral transverse muscle 3; part of A1-7 lateral transverse muscle 3
Child terms with annotated genes: muscle cell of abdominal 1 lateral transverse muscle 3 (3); muscle cell of abdominal 2 lateral transverse muscle 3 (2); muscle cell of abdominal 7 lateral transverse muscle 3 (4)
